Compound: AFIMOXIFENE
Species: Homo sapiens
Database: Probes & Drugs

Targets (8):
- AR (androgen receptor): biochemical pActivity 5.03
- ESR1 (estrogen receptor 1): biochemical pActivity 8.65; cellular pActivity 7.4
- ESR2 (estrogen receptor 2): biochemical pActivity 9.46; cellular pActivity 8.56
- ESRRB (estrogen related receptor beta): biochemical pActivity 6.05; cellular pActivity 6.19
- ESRRG (estrogen related receptor gamma): biochemical pActivity 7.86; cellular pActivity 5.87
- PGR (progesterone receptor): cellular pActivity 9.1
- PLD1 (phospholipase D1): biochemical pActivity 5.19; cellular pActivity 5.32
- PLD2 (phospholipase D2): biochemical pActivity 4.13; cellular pActivity 7.36
